GO term: racemase and epimerase activity, acting on amino acids and derivatives
Species: Pseudomonas aeruginosa PAO1
Database: Gene Ontology annotations
Description: Catalysis of a reaction that alters the configuration of one or more chiral centers in an amino acid.
Identifier: GO:0016855
Parent terms: is a racemase and epimerase activity
Child terms with annotated genes: amino-acid racemase activity (7)
Aspect: molecular function
Evidence codes: IEA electronic annotation

Genes annotated directly (1):
- murI (glutamate racemase): enables, IEA

Further genes annotated to more specific terms (6):
alr, dadX, dapF, PA1255, PA1268, PA2683
